Pathway: Valdecoxib Action Pathway
Species: Mus musculus
Database: SMPDB, Enrichment Map gene sets
Identifier: SMP0000116
Note: members projected from human orthologs

Genes (28):
Cyp2b10, Tbxas1, Lta4h, Alox12, Prxl2b, Cyp2u1, Ptges, Cyp4a32, Ptgs2, Alox8, Ltc4s, Alox12b, Ggt1, Cyp4f17, Akr1c18, Cyp4f18, Ephx2, Gpx1, Cyp2j6, Alox15, Ptgis, Cyp4f15, Ptgds, Ptgs1, Cbr1,
Alox5, Cyp2e1, Cyp2c65
